Structure: larval visceral muscle cell (part 1 of 2)
Species: Drosophila melanogaster
Database: Alliance of Genome Resources curated wild-type expression
Description: Muscle cell of a muscle of the embryonic/larval intestinal tract. Circular and longitudinal fibers surround the entire intestinal tract, with the exception of the recurrent layer of the proventriculus. The circular fibers derive from a bilaterally symmetrical band of mesodermal cells extending continuously throughout most of the germ band. The longitudinal fibers derive from clusters of mesodermal cells which appear during stage 12 at the posterior end of the embryo and migrate anteriorly.
Identifier: FBbt:00001035
Synonyms: embryonic/larval visceral muscle cell
Parent terms: is a visceral muscle cell; is a larval muscle cell
Child terms with annotated genes: embryonic/larval heart visceral muscle cell (6); embryonic/larval midgut muscle cell (2); embryonic/larval hindgut muscle cell (1); embryonic/larval midgut longitudinal visceral muscle cell (9); embryonic/larval thoracic alary-related muscle cell (2)

Genes expressed here (419):
- 140up: (embryonic stage 15, RNA in situ); (embryonic stage 16, RNA in situ); 2 more
- Aatf: (embryonic stage 15, RNA in situ); (embryonic stage 16, RNA in situ); 2 more
- Act57B: (embryonic stage 17, in situ reporter) PMID:11744367; (embryonic stage 15, RNA in situ) PMID:11744367; 4 more
- Act87E: (embryonic stage 15, RNA in situ); (embryonic stage 14, RNA in situ); 2 more
- Actn: (embryonic stage 14, RNA in situ); (embryonic stage 15, RNA in situ); 3 more
- Adf1: (embryonic stage 16, RNA in situ); (embryonic stage 15, RNA in situ); 2 more
- Adgf-A: (embryonic stage 15, RNA in situ); (embryonic stage 14, RNA in situ); 2 more
- AdipoR: (embryonic stage 13, RNA in situ); (embryonic stage 14, RNA in situ); 2 more
- Adk2: (embryonic stage 13, RNA in situ); (embryonic stage 16, RNA in situ); 2 more
- Ahcy: (embryonic stage 15, RNA in situ); (embryonic stage 14, RNA in situ); 2 more
- AIMP2 (aaRS-interacting multifunctional protein 2): (embryonic stage 16, RNA in situ); (embryonic stage 14, RNA in situ); 2 more
- alphaTub67C: (embryonic stage 14, RNA in situ); (embryonic stage 15, RNA in situ); 2 more
- alphaTub85E: (embryonic stage 16, immunohistochemistry) PMID:2295363; (embryonic stage 14, immunohistochemistry) PMID:2295363; 1 more
- aos: (embryonic stage 14, RNA in situ); (embryonic stage 13, RNA in situ); 2 more
- Argk1 (Arginine kinase 1): (embryonic stage 14, RNA in situ); (embryonic stage 16, RNA in situ); 2 more
- Arpc1 (Actin-related protein 2/3 complex, subunit 1): (embryonic stage 14, RNA in situ); (embryonic stage 15, RNA in situ); 2 more
- ATPsynC: (embryonic stage 16, RNA in situ); (embryonic stage 14, RNA in situ); 2 more
- ATPsynG: (embryonic stage 13, RNA in situ); (embryonic stage 15, RNA in situ); 2 more
- ATPsynO: (embryonic stage 16, RNA in situ); (embryonic stage 13, RNA in situ); 2 more
- Atxn7: (embryonic stage 14, RNA in situ); (embryonic stage 15, RNA in situ); 2 more
- bab2: (embryonic stage 13, RNA in situ); (embryonic stage 15, RNA in situ); 2 more
- Bdp1: (embryonic stage 16, RNA in situ); (embryonic stage 15, RNA in situ); 2 more
- ben (bendless): (embryonic stage 15, RNA in situ); (embryonic stage 16, RNA in situ); 2 more
- beta-Spec: (embryonic stage 16, immunohistochemistry) PMID:7925008; (embryonic stage, RNA in situ) PMID:7925008
- betaTub60D: (embryonic stage 15, in situ reporter) PMID:2654939; (embryonic stage 16, RNA in situ); 3 more
- blow: (embryonic stage 16, RNA in situ); (embryonic stage 15, RNA in situ); 2 more
- blp: (embryonic stage 13, RNA in situ); (embryonic stage 15, RNA in situ); 2 more
- bmm: (embryonic stage 16, RNA in situ); (embryonic stage 15, RNA in situ); 2 more
- bonsai: (embryonic stage 15, RNA in situ); (embryonic stage 13, RNA in situ); 2 more
- botv: (embryonic stage 15, RNA in situ); (embryonic stage 13, RNA in situ); 2 more
- bru3 (bruno 3): (embryonic stage 14, RNA in situ); (embryonic stage 13, RNA in situ); 2 more
- bs: (embryonic stage 15, RNA in situ); (embryonic stage 16, RNA in situ); 2 more
- bys (by S6): (embryonic stage 14, RNA in situ); (embryonic stage 15, RNA in situ); 2 more
- CAP: (embryonic stage 15, RNA in situ); (embryonic stage 13, RNA in situ); 2 more
- Cchl: (embryonic stage 15, RNA in situ); (embryonic stage 14, RNA in situ); 2 more
- CCT1 (Chaperonin containing TCP1 subunit 1): (embryonic stage 13, RNA in situ); (embryonic stage 14, RNA in situ); 2 more
- CCT3: (embryonic stage 14, RNA in situ); (embryonic stage 16, RNA in situ); 2 more
- CCT6: (embryonic stage 16, RNA in situ); (embryonic stage 14, RNA in situ); 2 more
- Cdc42: (embryonic stage 13, RNA in situ); (embryonic stage 15, RNA in situ); 2 more
- Cdep: (embryonic stage 15, RNA in situ); (embryonic stage 14, RNA in situ); 2 more
- Ced-12: (embryonic stage 13, RNA in situ) PMID:18163987; (embryonic stage 15, RNA in situ) PMID:18163987; 2 more
- Cf2 (Chorion factor 2): (embryonic stage 16, RNA in situ); (embryonic stage 13, RNA in situ); 2 more
- CG10053: (embryonic stage 16, RNA in situ); (embryonic stage 13, RNA in situ); 2 more
- CG10214 (uncharacterized protein): (embryonic stage 16, RNA in situ); (embryonic stage 15, RNA in situ); 2 more
- CG10286: (embryonic stage 15, RNA in situ); (embryonic stage 13, RNA in situ); 2 more
- CG10428: (embryonic stage 15, RNA in situ); (embryonic stage 14, RNA in situ); 2 more
- CG10462: (embryonic stage 13, RNA in situ); (embryonic stage 14, RNA in situ); 2 more
- CG10479: (embryonic stage 14, RNA in situ); (embryonic stage 15, RNA in situ); 2 more
- CG10565: (embryonic stage 16, RNA in situ); (embryonic stage 15, RNA in situ); 2 more
- CG10702: (embryonic stage 13, RNA in situ); (embryonic stage 15, RNA in situ); 2 more
- CG10962: (embryonic stage 13, RNA in situ); (embryonic stage 15, RNA in situ); 2 more
- CG11007: (embryonic stage 14, RNA in situ); (embryonic stage 16, RNA in situ); 2 more
- CG11151: (embryonic stage 15, RNA in situ); (embryonic stage 14, RNA in situ); 2 more
- CG11247: (embryonic stage 13, RNA in situ); (embryonic stage 15, RNA in situ); 2 more
- CG11267: (embryonic stage 16, RNA in situ); (embryonic stage 13, RNA in situ); 2 more
- CG11417: (embryonic stage 13, RNA in situ); (embryonic stage 15, RNA in situ); 2 more
- CG11555: (embryonic stage 14, RNA in situ); (embryonic stage 16, RNA in situ); 2 more
- CG11583: (embryonic stage 13, RNA in situ); (embryonic stage 16, RNA in situ); 2 more
- CG11658: (embryonic stage 16, RNA in situ); (embryonic stage 15, RNA in situ); 2 more
- CG12128: (embryonic stage 13, RNA in situ); (embryonic stage 15, RNA in situ); 2 more
- CG12391: (embryonic stage 15, RNA in situ); (embryonic stage 14, RNA in situ); 2 more
- CG12576: (embryonic stage 14, RNA in situ); (embryonic stage 16, RNA in situ); 2 more
- CG12608: (embryonic stage 14, RNA in situ); (embryonic stage 15, RNA in situ); 2 more
- CG1273: (embryonic stage 14, RNA in situ); (embryonic stage 16, RNA in situ); 2 more
- CG13005: (embryonic stage 14, RNA in situ); (embryonic stage 13, RNA in situ); 2 more
- CG13126: (embryonic stage 15, RNA in situ); (embryonic stage 16, RNA in situ); 2 more
- CG13185: (embryonic stage 14, RNA in situ); (embryonic stage 13, RNA in situ); 2 more
- CG13551: (embryonic stage 15, RNA in situ); (embryonic stage 13, RNA in situ); 2 more
- CG13667: (embryonic stage 16, RNA in situ); (embryonic stage 15, RNA in situ); 2 more
- CG1371: (embryonic stage 13, RNA in situ); (embryonic stage 16, RNA in situ); 2 more
- CG13887: (embryonic stage 13, RNA in situ); (embryonic stage 14, RNA in situ); 2 more
- CG14207: (embryonic stage 13, RNA in situ); (embryonic stage 15, RNA in situ); 2 more
- CG14687: (embryonic stage 15, RNA in situ); (embryonic stage 14, RNA in situ); 2 more
- CG15814: (embryonic stage 13, RNA in situ); (embryonic stage 16, RNA in situ); 2 more
- CG1648 (uncharacterized protein): (embryonic stage 15, RNA in situ); (embryonic stage 16, RNA in situ); 2 more
- CG16753: (embryonic stage 16, RNA in situ); (embryonic stage 13, RNA in situ); 2 more
- CG17032: (embryonic stage 14, RNA in situ); (embryonic stage 15, RNA in situ); 2 more
- CG17124: (embryonic stage 14, RNA in situ); (embryonic stage 15, RNA in situ); 2 more
- CG17780: (embryonic stage 14, RNA in situ); (embryonic stage 13, RNA in situ); 2 more
- CG17781: (embryonic stage 14, RNA in situ); (embryonic stage 13, RNA in situ); 2 more
- CG18273: (embryonic stage 13, RNA in situ); (embryonic stage 15, RNA in situ); 2 more
- CG2147: (embryonic stage 15, RNA in situ); (embryonic stage 14, RNA in situ); 2 more
- CG2246: (embryonic stage 15, RNA in situ); (embryonic stage 16, RNA in situ); 2 more
- CG2875: (embryonic stage 15, RNA in situ); (embryonic stage 13, RNA in situ); 2 more
- CG31038: (embryonic stage 13, RNA in situ); (embryonic stage 16, RNA in situ); 2 more
- CG31368: (embryonic stage 15, RNA in situ); (embryonic stage 13, RNA in situ); 2 more
- CG31650: (embryonic stage 15, RNA in situ); (embryonic stage 16, RNA in situ); 2 more
- CG31937: (embryonic stage 16, RNA in situ); (embryonic stage 14, RNA in situ); 2 more
- CG3224 (uncharacterized protein): (embryonic stage 14, RNA in situ); (embryonic stage 13, RNA in situ); 2 more
- CG32369: (embryonic stage 15, RNA in situ); (embryonic stage 13, RNA in situ); 2 more
- CG32409: (embryonic stage 13, RNA in situ); (embryonic stage 15, RNA in situ); 2 more
- CG32708 (uncharacterized protein): (embryonic stage 16, RNA in situ); (embryonic stage 15, RNA in situ); 2 more
- CG32813: (embryonic stage 15, RNA in situ); (embryonic stage 16, RNA in situ); 2 more
- CG33144: (embryonic stage 16, RNA in situ); (embryonic stage 15, RNA in situ); 2 more
- CG33217: (embryonic stage 14, RNA in situ); (embryonic stage 16, RNA in situ); 2 more
- CG33253: (embryonic stage 13, RNA in situ); (embryonic stage 15, RNA in situ); 2 more
- CG3376: (embryonic stage 13, RNA in situ); (embryonic stage 15, RNA in situ); 2 more
- CG34115: (embryonic stage 14, RNA in situ); (embryonic stage 15, RNA in situ); 2 more
- CG3420: (embryonic stage 14, RNA in situ); (embryonic stage 15, RNA in situ); 2 more
- CG3630: (embryonic stage 14, RNA in situ); (embryonic stage 16, RNA in situ); 2 more
- CG3663: (embryonic stage 15, RNA in situ); (embryonic stage 14, RNA in situ); 2 more
- CG3719: (embryonic stage 16, RNA in situ); (embryonic stage 13, RNA in situ); 2 more
- CG3808: (embryonic stage 15, RNA in situ); (embryonic stage 16, RNA in situ); 2 more
- CG3860: (embryonic stage 14, RNA in situ); (embryonic stage 13, RNA in situ); 2 more
- CG3902: (embryonic stage 16, RNA in situ); (embryonic stage 13, RNA in situ); 2 more
- CG3927: (embryonic stage 13, RNA in situ); (embryonic stage 14, RNA in situ); 2 more
- CG3987: (embryonic stage 16, RNA in situ); (embryonic stage 14, RNA in situ); 2 more
- CG4042: (embryonic stage 15, RNA in situ); (embryonic stage 13, RNA in situ); 2 more
- CG42507: (embryonic stage 16, RNA in situ); (embryonic stage 15, RNA in situ); 2 more
- CG42837: (embryonic stage 14, RNA in situ); (embryonic stage 13, RNA in situ); 2 more
- CG4313: (embryonic stage 14, RNA in situ); (embryonic stage 15, RNA in situ); 2 more
- CG4338: (embryonic stage 15, RNA in situ); (embryonic stage 16, RNA in situ); 2 more
- CG4511: (embryonic stage 16, RNA in situ); (embryonic stage 13, RNA in situ); 2 more
- CG4619: (embryonic stage 14, RNA in situ); (embryonic stage 16, RNA in situ); 2 more
- CG4627: (embryonic stage 16, RNA in situ); (embryonic stage 14, RNA in situ); 2 more
- CG4829: (embryonic stage 13, RNA in situ); (embryonic stage 14, RNA in situ); 2 more
- CG4882: (embryonic stage 14, RNA in situ); (embryonic stage 16, RNA in situ); 2 more
- CG5033: (embryonic stage 15, RNA in situ); (embryonic stage 14, RNA in situ); 2 more
- CG5080: (embryonic stage 13, RNA in situ); (embryonic stage 16, RNA in situ); 2 more
- CG5346 (uncharacterized protein): (embryonic stage 14, RNA in situ); (embryonic stage 15, RNA in situ); 2 more
- CG5381: (embryonic stage 15, RNA in situ); (embryonic stage 16, RNA in situ); 2 more
- CG5504: (embryonic stage 15, RNA in situ); (embryonic stage 16, RNA in situ); 2 more
- CG5535: (embryonic stage 13, RNA in situ); (embryonic stage 14, RNA in situ); 2 more
- CG5567: (embryonic stage 16, RNA in situ); (embryonic stage 13, RNA in situ); 2 more
- CG5641: (embryonic stage 16, RNA in situ); (embryonic stage 13, RNA in situ); 2 more
- CG5800: (embryonic stage 13, RNA in situ); (embryonic stage 14, RNA in situ); 2 more
- CG5886: (embryonic stage 14, RNA in situ); (embryonic stage 16, RNA in situ); 2 more
- CG6094: (embryonic stage 14, RNA in situ); (embryonic stage 15, RNA in situ); 2 more
- CG6565: (embryonic stage 16, RNA in situ); (embryonic stage 15, RNA in situ); 2 more
- CG6689 (uncharacterized protein): (embryonic stage 15, RNA in situ); (embryonic stage 13, RNA in situ); 2 more
- CG6724: (embryonic stage 13, RNA in situ); (embryonic stage 16, RNA in situ); 2 more
- CG6891: (embryonic stage 16, RNA in situ); (embryonic stage 13, RNA in situ); 2 more
- CG6937: (embryonic stage 15, RNA in situ); (embryonic stage 13, RNA in situ); 2 more
- CG7071: (embryonic stage 14, RNA in situ); (embryonic stage 15, RNA in situ); 2 more
- CG7379: (embryonic stage 14, RNA in situ); (embryonic stage 13, RNA in situ); 2 more
- CG7655: (embryonic stage 16, RNA in situ); (embryonic stage 15, RNA in situ); 2 more
- CG7702 (uncharacterized protein): (embryonic stage 14, RNA in situ); (embryonic stage 16, RNA in situ); 2 more
- CG7841: (embryonic stage 16, RNA in situ); (embryonic stage 14, RNA in situ); 2 more
- CG8010: (embryonic stage 16, RNA in situ); (embryonic stage 15, RNA in situ); 2 more
- CG8067: (embryonic stage 15, RNA in situ); (embryonic stage 14, RNA in situ); 2 more
- CG8366: (embryonic stage 13, RNA in situ); (embryonic stage 15, RNA in situ); 2 more
- CG8531: (embryonic stage 16, RNA in situ); (embryonic stage 13, RNA in situ); 2 more
- CG8545: (embryonic stage 15, RNA in situ); (embryonic stage 13, RNA in situ); 2 more
- CG8611: (embryonic stage 16, RNA in situ); (embryonic stage 14, RNA in situ); 2 more
- CG8635: (embryonic stage 13, RNA in situ); (embryonic stage 14, RNA in situ); 2 more
- CG8788: (embryonic stage 16, RNA in situ); (embryonic stage 13, RNA in situ); 2 more
- CG9123: (embryonic stage 13, RNA in situ); (embryonic stage 16, RNA in situ); 2 more
- CG9330: (embryonic stage 16, RNA in situ); (embryonic stage 13, RNA in situ); 2 more
- CG9416: (embryonic stage 16, RNA in situ); (embryonic stage 15, RNA in situ); 2 more
- CG9581: (embryonic stage 14, RNA in situ); (embryonic stage 13, RNA in situ); 2 more
- CG9641: (embryonic stage 15, RNA in situ); (embryonic stage 16, RNA in situ); 2 more
- CG9799: (embryonic stage 14, RNA in situ); (embryonic stage 16, RNA in situ); 2 more
- Chchd3: (embryonic stage 16, RNA in situ); (embryonic stage 15, RNA in situ); 2 more
- Chd64: (embryonic stage 15, RNA in situ); (embryonic stage 14, RNA in situ); 2 more
- Ciao1: (embryonic stage 16, RNA in situ); (embryonic stage 14, RNA in situ); 2 more
- cib: (embryonic stage 14, RNA in situ); (embryonic stage 16, RNA in situ); 2 more
- clu: (embryonic stage 15, RNA in situ); (embryonic stage 13, RNA in situ); 2 more
- COX5B: (embryonic stage 13, RNA in situ); (embryonic stage 15, RNA in situ); 2 more
- Crk: (embryonic stage 16, northern) PMID:10072777
- Cth: (embryonic stage 13, RNA in situ); (embryonic stage 14, RNA in situ); 2 more
- Ctps: (embryonic stage 16, RNA in situ); (embryonic stage 15, RNA in situ); 2 more
- Cyt-b5-r: (embryonic stage 16, northern) PMID:2549511
- Cyt-c1: (embryonic stage 14, RNA in situ); (embryonic stage 13, RNA in situ); 2 more
- dbe: (embryonic stage 13, RNA in situ); (embryonic stage 15, RNA in situ); 2 more
- Debcl: (embryonic stage 16, RNA in situ); (embryonic stage 13, RNA in situ); 2 more
- Dg: (embryonic stage 13, immunohistochemistry) PMID:21387145; (embryonic stage 15, RNA in situ); 3 more
- Dgk: (embryonic stage 14, RNA in situ); (embryonic stage 15, RNA in situ); 2 more
- Dld: (embryonic stage 16, RNA in situ); (embryonic stage 13, RNA in situ); 2 more
- dlp: (embryonic stage 16, RNA in situ); (embryonic stage 14, RNA in situ); 2 more
- Dp: (embryonic stage 14, RNA in situ); (embryonic stage 16, RNA in situ); 2 more
- Dph5: (embryonic stage 14, RNA in situ); (embryonic stage 16, RNA in situ); 2 more
- Dys: (embryonic stage 14, RNA in situ); (embryonic stage 15, RNA in situ); 2 more
- E2f2: (embryonic stage 13, RNA in situ); (embryonic stage 16, RNA in situ); 2 more
- Eb1: (embryonic stage 13, RNA in situ); (embryonic stage 16, RNA in situ); 2 more
- ebi: (embryonic stage 15, RNA in situ); (embryonic stage 13, RNA in situ); 2 more
- eca: (embryonic stage 15, RNA in situ); (embryonic stage 16, RNA in situ); 2 more
- ECSIT: (embryonic stage 14, RNA in situ); (embryonic stage 13, RNA in situ); 2 more
- Egfr: (embryonic stage 13, immunohistochemistry) PMID:2226203
- egl: (embryonic stage 14, RNA in situ); (embryonic stage 13, RNA in situ); 2 more
- eIF3g1: (embryonic stage 15, RNA in situ); (embryonic stage 13, RNA in situ); 2 more
- eIF4EHP: (embryonic stage 15, RNA in situ); (embryonic stage 16, RNA in situ); 2 more
- eIF6: (embryonic stage 16, RNA in situ); (embryonic stage 14, RNA in situ); 2 more
- elB: (embryonic stage 13, RNA in situ); (embryonic stage 15, RNA in situ); 2 more
- elm: (embryonic stage 16, RNA in situ); (embryonic stage 15, RNA in situ); 2 more
- emei: (embryonic stage 15, RNA in situ); (embryonic stage 13, RNA in situ); 2 more
- ewg: (embryonic stage 16, RNA in situ); (embryonic stage 15, RNA in situ); 2 more
- exd: (embryonic stage 15, RNA in situ); (embryonic stage 13, RNA in situ); 2 more
- Fas3: (embryonic stage 16, immunohistochemistry) PMID:21387145; (embryonic stage 14, RNA in situ); 5 more
- fbp: (embryonic stage 13, RNA in situ); (embryonic stage 14, RNA in situ); 2 more
- Fib (Fibrillarin): (embryonic stage 16, RNA in situ); (embryonic stage 13, RNA in situ); 2 more
- FipoQ: (embryonic stage 13, RNA in situ); (embryonic stage 14, RNA in situ); 2 more
- flr: (embryonic stage 14, RNA in situ); (embryonic stage 16, RNA in situ); 2 more
- flw: (embryonic stage 15, RNA in situ); (embryonic stage 16, RNA in situ); 2 more
- Fmr1: (embryonic stage 16, immunohistochemistry) PMID:12460546; (embryonic stage 17, immunohistochemistry) PMID:12460546
- for: (embryonic stage 13, RNA in situ); (embryonic stage 16, RNA in situ); 2 more
- FoxL1 (Forkhead box L1): (embryonic stage 15, RNA in situ); (embryonic stage 14, RNA in situ); 2 more
- frac: (embryonic stage 13, RNA in situ); (embryonic stage 16, RNA in situ); 2 more
- fz2: (embryonic stage 14, RNA in situ); (embryonic stage 13, RNA in situ); 2 more
- Galphao: (embryonic stage 14, RNA in situ); (embryonic stage 15, RNA in situ); 2 more
- Galphas: (embryonic stage 16, RNA in situ); (embryonic stage 14, RNA in situ); 2 more
- Gar1: (embryonic stage 13, RNA in situ); (embryonic stage 15, RNA in situ); 2 more
- Gart: (embryonic stage 14, RNA in situ); (embryonic stage 13, RNA in situ); 2 more
- Gel: (embryonic stage 15, RNA in situ); (embryonic stage 14, RNA in situ); 2 more
- Gem2: (embryonic stage 14, RNA in situ); (embryonic stage 13, RNA in situ); 2 more
- Git: (embryonic stage 14, RNA in situ); (embryonic stage 16, RNA in situ); 2 more
- GluRIIA: (embryonic stage 16, RNA in situ) PMID:8589428
- GluRIIB: (embryonic stage, RNA in situ) PMID:9427247
- GluRIIC: (embryonic stage 16, RNA in situ); (embryonic stage 13, RNA in situ); 2 more
- Glys: (embryonic stage 16, RNA in situ); (embryonic stage 13, RNA in situ); 2 more
- Got1: (embryonic stage 14, RNA in situ); (embryonic stage 16, RNA in situ); 2 more
